Organism: Homo sapiens
Source: Harmonizome dataset GeneRIF Biological Term Annotations
Set type: biological term
Association: gene-biological term associations from literature-supported statements describing functions of genes
Measurement: association by literature curation

Genes (8):
- STAT3 (signal transducer and activator of transcription 3)
- CLEC1B (C-type lectin domain family 1 member B)
- C1QB (complement C1q B chain)
- SRC (SRC proto-oncogene, non-receptor tyrosine kinase)
- SEMA3A (semaphorin 3A)
- VEGFA (vascular endothelial growth factor A)
- MMP2 (matrix metallopeptidase 2)
- NRP1 (neuropilin 1)

Gene list: fucoidan
